microRNA set: Highly expressed in B cell naive
Species: Mus musculus
Database: miEAA, Cellular miRNAome Highly expressed mature

microRNAs (7):
mmu-let-7c-5p, mmu-let-7g-5p, mmu-let-7i-5p, mmu-miR-140-3p, mmu-miR-103-3p, mmu-let-7f-5p, mmu-let-7b-5p
